# succinate-CoA ligase (GDP-forming) activity

Organism: Sus scrofa
Source: Gene Ontology annotations
Aspect: molecular function
Evidence codes: EXP inferred from experiment; IBA biological aspect of ancestor; IEA electronic annotation

Catalysis of the reaction: GTP + succinate + CoA = GDP + succinyl-CoA + phosphate.

Genes annotated directly (2):
- SUCLG1 (succinate-CoA ligase GDP/ADP-forming subunit alpha): enables, EXP PMID:27487822; IEA; IBA
- SUCLG2 (succinate-CoA ligase GDP-forming subunit beta): enables, EXP PMID:27487822; EXP PMID:8401211; IEA; IBA

Identifier: GO:0004776
Parent terms: is a succinate-CoA ligase activity
